protein K11-linked deubiquitination (GO:0035871)
Homo sapiens, miEAA, GO Annotations indirect mature

microRNAs (496):
hsa-let-7a-5p hsa-let-7b-5p hsa-let-7c-5p hsa-let-7d-5p hsa-let-7e-5p hsa-let-7f-5p hsa-let-7g-5p hsa-let-7i-5p hsa-miR-103a-3p hsa-miR-106a-5p hsa-miR-106b-5p hsa-miR-107 hsa-miR-10a-5p hsa-miR-1193 hsa-miR-1197 hsa-miR-1207-3p hsa-miR-1229-3p hsa-miR-122b-5p hsa-miR-1236-5p hsa-miR-1237-3p hsa-miR-1238-3p hsa-miR-1255b-2-3p hsa-miR-125a-5p hsa-miR-125b-2-3p hsa-miR-125b-5p
hsa-miR-1260b hsa-miR-1264 hsa-miR-127-5p hsa-miR-1271-3p hsa-miR-1273h-3p hsa-miR-1276 hsa-miR-1283 hsa-miR-1285-3p hsa-miR-129-5p hsa-miR-1292-3p hsa-miR-1294 hsa-miR-1298-3p hsa-miR-1299 hsa-miR-1303 hsa-miR-1304-3p hsa-miR-130a-3p hsa-miR-130a-5p hsa-miR-130b-3p hsa-miR-130b-5p hsa-miR-132-3p hsa-miR-1321 hsa-miR-1323 hsa-miR-134-5p hsa-miR-140-5p hsa-miR-141-5p
hsa-miR-142-3p hsa-miR-144-3p hsa-miR-1468-3p hsa-miR-153-5p hsa-miR-154-5p hsa-miR-155-5p hsa-miR-16-5p hsa-miR-17-5p hsa-miR-181a-2-3p hsa-miR-181a-5p hsa-miR-181b-2-3p hsa-miR-181b-3p hsa-miR-1827 hsa-miR-185-3p hsa-miR-18a-5p hsa-miR-191-5p hsa-miR-1910-5p hsa-miR-192-5p hsa-miR-193b-3p hsa-miR-193b-5p hsa-miR-194-5p hsa-miR-196a-5p hsa-miR-196b-5p hsa-miR-197-3p hsa-miR-19a-3p
hsa-miR-19a-5p hsa-miR-19b-3p hsa-miR-200c-5p hsa-miR-202-3p hsa-miR-203b-5p hsa-miR-20a-3p hsa-miR-20a-5p hsa-miR-20b-5p hsa-miR-21-5p hsa-miR-2115-3p hsa-miR-212-3p hsa-miR-214-5p hsa-miR-215-3p hsa-miR-215-5p hsa-miR-216a-5p hsa-miR-218-2-3p hsa-miR-218-5p hsa-miR-221-3p hsa-miR-221-5p hsa-miR-2278 hsa-miR-2392 hsa-miR-23a-3p hsa-miR-23b-3p hsa-miR-23c hsa-miR-24-3p
hsa-miR-25-3p hsa-miR-26b-5p hsa-miR-298 hsa-miR-29a-3p hsa-miR-29b-3p hsa-miR-301a-3p hsa-miR-301b-3p hsa-miR-302a-3p hsa-miR-302b-3p hsa-miR-302b-5p hsa-miR-302c-3p hsa-miR-302d-3p hsa-miR-302d-5p hsa-miR-302e hsa-miR-30a-5p hsa-miR-30b-5p hsa-miR-30c-5p hsa-miR-30d-5p hsa-miR-30e-5p hsa-miR-3116 hsa-miR-3118 hsa-miR-3119 hsa-miR-3120-3p hsa-miR-3126-3p hsa-miR-3136-5p
hsa-miR-3145-3p hsa-miR-3149 hsa-miR-3156-5p hsa-miR-3160-3p hsa-miR-3160-5p hsa-miR-3164 hsa-miR-3170 hsa-miR-3185 hsa-miR-3186-5p hsa-miR-3187-3p hsa-miR-3187-5p hsa-miR-3190-5p hsa-miR-32-3p hsa-miR-32-5p hsa-miR-3202 hsa-miR-320a-3p hsa-miR-320b hsa-miR-320c hsa-miR-320d hsa-miR-324-5p hsa-miR-335-3p hsa-miR-335-5p hsa-miR-339-5p hsa-miR-34a-5p hsa-miR-3606-3p
hsa-miR-3606-5p hsa-miR-361-5p hsa-miR-3614-3p hsa-miR-3616-5p hsa-miR-363-3p hsa-miR-3658 hsa-miR-3666 hsa-miR-367-3p hsa-miR-3672 hsa-miR-3674 hsa-miR-3675-3p hsa-miR-3678-3p hsa-miR-3679-3p hsa-miR-3680-5p hsa-miR-3688-3p hsa-miR-3689d hsa-miR-369-3p hsa-miR-3691-3p hsa-miR-3692-5p hsa-miR-371b-5p hsa-miR-372-3p hsa-miR-373-3p hsa-miR-373-5p hsa-miR-374a-5p hsa-miR-374b-5p
hsa-miR-374c-5p hsa-miR-378j hsa-miR-379-3p hsa-miR-383-3p hsa-miR-383-5p hsa-miR-3926 hsa-miR-3927-3p hsa-miR-3928-5p hsa-miR-3929 hsa-miR-3943 hsa-miR-3973 hsa-miR-3974 hsa-miR-411-3p hsa-miR-412-3p hsa-miR-4263 hsa-miR-4264 hsa-miR-4279 hsa-miR-4280 hsa-miR-4282 hsa-miR-4284 hsa-miR-4295 hsa-miR-4310 hsa-miR-4311 hsa-miR-4312 hsa-miR-4313
hsa-miR-4316 hsa-miR-4319 hsa-miR-4420 hsa-miR-4424 hsa-miR-4429 hsa-miR-4433a-3p hsa-miR-4434 hsa-miR-4435 hsa-miR-4439 hsa-miR-4455 hsa-miR-4457 hsa-miR-4458 hsa-miR-4460 hsa-miR-4466 hsa-miR-4475 hsa-miR-4478 hsa-miR-4487 hsa-miR-4493 hsa-miR-449c-3p hsa-miR-4500 hsa-miR-4501 hsa-miR-4510 hsa-miR-4516 hsa-miR-4533 hsa-miR-4537
hsa-miR-454-3p hsa-miR-455-3p hsa-miR-4633-3p hsa-miR-4635 hsa-miR-4639-5p hsa-miR-4650-3p hsa-miR-4650-5p hsa-miR-4659a-3p hsa-miR-4659b-3p hsa-miR-4663 hsa-miR-4667-3p hsa-miR-4670-3p hsa-miR-4671-3p hsa-miR-4680-3p hsa-miR-4682 hsa-miR-4684-5p hsa-miR-4698 hsa-miR-4701-5p hsa-miR-4709-3p hsa-miR-4711-3p hsa-miR-4716-5p hsa-miR-4727-3p hsa-miR-4728-3p hsa-miR-4729 hsa-miR-4731-3p
hsa-miR-4731-5p hsa-miR-4732-3p hsa-miR-4732-5p hsa-miR-4733-5p hsa-miR-4735-5p hsa-miR-4739 hsa-miR-4746-3p hsa-miR-4749-3p hsa-miR-4753-3p hsa-miR-4756-5p hsa-miR-4760-5p hsa-miR-4763-5p hsa-miR-4764-5p hsa-miR-4765 hsa-miR-4768-3p hsa-miR-4768-5p hsa-miR-4772-3p hsa-miR-4772-5p hsa-miR-4773 hsa-miR-4775 hsa-miR-4777-5p hsa-miR-4781-3p hsa-miR-4782-5p hsa-miR-4786-5p hsa-miR-4793-3p
hsa-miR-4794 hsa-miR-4799-5p hsa-miR-4801 hsa-miR-4803 hsa-miR-484 hsa-miR-491-3p hsa-miR-498-5p hsa-miR-5002-3p hsa-miR-5003-3p hsa-miR-500a-3p hsa-miR-500a-5p hsa-miR-505-3p hsa-miR-508-5p hsa-miR-5093 hsa-miR-513a-3p hsa-miR-513b-3p hsa-miR-513b-5p hsa-miR-513c-3p hsa-miR-516b-5p hsa-miR-5189-5p hsa-miR-518d-5p hsa-miR-518e-5p hsa-miR-518f-5p hsa-miR-519a-5p hsa-miR-519b-5p
hsa-miR-519c-5p hsa-miR-519d-3p hsa-miR-520a-3p hsa-miR-520b-3p hsa-miR-520c-3p hsa-miR-520c-5p hsa-miR-520d-3p hsa-miR-520e-3p hsa-miR-520f-3p hsa-miR-520g-3p hsa-miR-520g-5p hsa-miR-520h hsa-miR-522-5p hsa-miR-523-5p hsa-miR-526a-5p hsa-miR-526b-3p hsa-miR-548a-5p hsa-miR-548ab hsa-miR-548ad-5p hsa-miR-548ae-3p hsa-miR-548ae-5p hsa-miR-548ah-3p hsa-miR-548aj-3p hsa-miR-548aj-5p hsa-miR-548ak
hsa-miR-548am-3p hsa-miR-548am-5p hsa-miR-548ap-5p hsa-miR-548aq-3p hsa-miR-548aq-5p hsa-miR-548ar-5p hsa-miR-548as-5p hsa-miR-548au-5p hsa-miR-548av-3p hsa-miR-548av-5p hsa-miR-548aw hsa-miR-548ay-5p hsa-miR-548b-5p hsa-miR-548bb-5p hsa-miR-548c-5p hsa-miR-548d-5p hsa-miR-548f-5p hsa-miR-548g-5p hsa-miR-548h-5p hsa-miR-548i hsa-miR-548j-3p hsa-miR-548j-5p hsa-miR-548k hsa-miR-548l hsa-miR-548o-3p
hsa-miR-548o-5p hsa-miR-548s hsa-miR-548w hsa-miR-548x-3p hsa-miR-548x-5p hsa-miR-548y hsa-miR-550a-3-5p hsa-miR-550a-3p hsa-miR-550a-5p hsa-miR-550b-2-5p hsa-miR-551b-5p hsa-miR-5580-5p hsa-miR-5582-3p hsa-miR-5589-5p hsa-miR-559 hsa-miR-5687 hsa-miR-5692a hsa-miR-5692b hsa-miR-5692c hsa-miR-5700 hsa-miR-5703 hsa-miR-5706 hsa-miR-5708 hsa-miR-573 hsa-miR-576-5p
hsa-miR-580-5p hsa-miR-583 hsa-miR-586 hsa-miR-587 hsa-miR-588 hsa-miR-606 hsa-miR-6073 hsa-miR-6077 hsa-miR-6079 hsa-miR-612 hsa-miR-6127 hsa-miR-6128 hsa-miR-6129 hsa-miR-6130 hsa-miR-6133 hsa-miR-6134 hsa-miR-616-3p hsa-miR-616-5p hsa-miR-624-3p hsa-miR-629-3p hsa-miR-638 hsa-miR-642a-3p hsa-miR-642b-3p hsa-miR-643 hsa-miR-6499-3p
hsa-miR-6500-5p hsa-miR-6507-3p hsa-miR-6507-5p hsa-miR-6512-3p hsa-miR-6514-3p hsa-miR-6516-3p hsa-miR-6516-5p hsa-miR-655-3p hsa-miR-658 hsa-miR-661 hsa-miR-664a-5p hsa-miR-670-3p hsa-miR-670-5p hsa-miR-6718-5p hsa-miR-6720-5p hsa-miR-6721-5p hsa-miR-6733-3p hsa-miR-6741-5p hsa-miR-6742-5p hsa-miR-675-5p hsa-miR-6754-3p hsa-miR-676-5p hsa-miR-6760-5p hsa-miR-6769a-3p hsa-miR-6770-5p
hsa-miR-6771-3p hsa-miR-6776-5p hsa-miR-6795-3p hsa-miR-6804-5p hsa-miR-6806-3p hsa-miR-6809-3p hsa-miR-6811-3p hsa-miR-6818-5p hsa-miR-6820-3p hsa-miR-6826-3p hsa-miR-6828-5p hsa-miR-6831-5p hsa-miR-6832-3p hsa-miR-6832-5p hsa-miR-6833-3p hsa-miR-6837-3p hsa-miR-6839-5p hsa-miR-6847-3p hsa-miR-6849-3p hsa-miR-6851-5p hsa-miR-6855-5p hsa-miR-6856-3p hsa-miR-6860 hsa-miR-6864-3p hsa-miR-6866-5p
hsa-miR-6874-5p hsa-miR-6875-3p hsa-miR-6878-5p hsa-miR-6880-5p hsa-miR-6882-5p hsa-miR-6887-3p hsa-miR-6892-5p hsa-miR-6894-3p hsa-miR-7-1-3p hsa-miR-7-2-3p hsa-miR-7-5p hsa-miR-7157-5p hsa-miR-7160-5p hsa-miR-7161-3p hsa-miR-7162-3p hsa-miR-766-3p hsa-miR-767-5p hsa-miR-769-5p hsa-miR-7703 hsa-miR-7846-3p hsa-miR-7850-5p hsa-miR-7854-3p hsa-miR-7977 hsa-miR-8054 hsa-miR-8060
hsa-miR-8061 hsa-miR-8063 hsa-miR-8069 hsa-miR-8073 hsa-miR-8077 hsa-miR-8080 hsa-miR-8086 hsa-miR-875-3p hsa-miR-877-3p hsa-miR-877-5p hsa-miR-888-5p hsa-miR-891a-5p hsa-miR-9-3p hsa-miR-92a-2-5p hsa-miR-92a-3p hsa-miR-92b-3p hsa-miR-93-5p hsa-miR-939-3p hsa-miR-943 hsa-miR-95-5p hsa-miR-98-5p
